# 3-beta-hydroxy-Delta5-steroid dehydrogenase (NAD+) activity

Organism: Mus musculus
Source: Gene Ontology annotations
Aspect: molecular function
Evidence codes: IDA direct assay; IEA electronic annotation; IGI genetic interaction; ISO sequence orthology; ISS sequence or structural similarity

Catalysis of the reaction: a 3-beta-hydroxy-Delta(5)-steroid + NAD+ = a 3-oxo-Delta(5)-steroid + NADH + H+. Also acts on on 3-beta-hydroxypregn-5-en-20-one to form progesterone.

Genes annotated directly (7):
- Hsd3b1 (hydroxy-delta-5-steroid dehydrogenase, 3 beta- and steroid delta-isomerase 1): enables, IDA (occurs in endoplasmic reticulum membrane) PMID:10671188; IDA PMID:1924345; IDA (part of glucocorticoid biosynthetic process) PMID:30018003; IEA; 3 more
- Hsd3b2 (hydroxy-delta-5-steroid dehydrogenase, 3 beta- and steroid delta-isomerase 2): enables, IEA; ISS; ISO
- Hsd3b3 (hydroxy-delta-5-steroid dehydrogenase, 3 beta- and steroid delta-isomerase 3): enables, IEA; ISO
- Hsd3b4 (hydroxy-delta-5-steroid dehydrogenase, 3 beta- and steroid delta-isomerase 4): enables, ISO
- Hsd3b5 (hydroxy-delta-5-steroid dehydrogenase, 3 beta- and steroid delta-isomerase 5): enables, ISO
- Hsd3b6 (hydroxy-delta-5-steroid dehydrogenase, 3 beta- and steroid delta-isomerase 6): enables, IGI with Cry1, Cry2 (part of mineralocorticoid biosynthetic process; occurs in endoplasmic reticulum membrane) PMID:20023637; IEA; ISO
- Hsd3b9 (hydroxy-delta-5-steroid dehydrogenase, 3 beta- and steroid delta-isomerase 9): enables, ISO

Identifier: GO:0003854
Synonyms: 3-beta-hydroxy-D5-steroid dehydrogenase activity
Parent terms: is a steroid dehydrogenase activity, acting on the CH-OH group of donors, NAD or NADP as acceptor
